Organism: Gallus gallus
Source: Gene Ontology annotations
Aspect: cellular component
Evidence codes: IEA electronic annotation; ISS sequence or structural similarity

Genes annotated directly (3):
- LAMA1 (laminin subunit alpha 1): part of, IEA
- LAMB1 (laminin subunit beta 1): part of, IEA; ISS
- LOC101748153 (laminin subunit beta-2-like): part of, IEA

GO term: laminin-111 trimer
A laminin complex composed of alpha1, beta1 and gamma1 polypeptide chains.
Identifier: GO:0005606
Synonyms: laminin-1 complex; laminin-111 complex
Parent terms: is a laminin trimer
